# long QT syndrome 8

Organism: Drosophila melanogaster
Source: Alliance of Genome Resources disease annotations
Evidence codes: IEA electronic annotation

A long QT syndrome characterized by a prolonged QT interval and polymorphic ventricular tachycardia (torsades de pointes) that has material basis in heterozygous mutation in the CACNA1C gene on chromosome 12p13.33.

Associated genes (1):
- Ca-alpha1D (Ca[2+]-channel protein alpha[[1]] subunit D): implicated via orthology, IEA based on CACNA1C (Hsa)

Identifier: DOID:0110649
Synonyms: LQT8
Parent terms: is a autosomal dominant disease; is a long QT syndrome
